# regulation of defense response to bacterium (GO:1900424)

Organism: Caenorhabditis elegans
Source: WormEnrichr library GO Biological Process AutoRIF
Set type: genes linked to the term through PubMed papers that mention both

Genes (20):
- daf-16 (Forkhead box protein O)
- tir-1 (ADP-ribosyl cyclase/cyclic ADP-ribose hydrolase;NAD(+) hydrolase tir-1;Sterile alpha and TIR motif-containing protein 1)
- ins-7 (Insulin-like peptide 7;putative insulin-like peptide beta-type 4)
- skn-1 (BZIP domain-containing protein;Protein skinhead-1)
- thn-2 (Pathogenesis-related protein 5-like)
- spp-1 (Saposin B-type domain-containing protein)
- F46C5.9 (WD_REPEATS_REGION domain-containing protein)
- nhr-57 (Nuclear hormone receptor family member nhr-57)
- nlp-29 (QWGYGGY-amide)
- daf-2 (Insulin-like receptor subunit beta;Protein kinase domain-containing protein;receptor protein-tyrosine kinase)
- octr-1 (G-protein coupled receptors family 1 profile domain-containing protein)
- pdk-1 (3-phosphoinositide-dependent protein kinase 1)
- elt-2 (Transcription factor elt-2)
- tol-1 (TIR domain-containing protein)
- nlp-20 (Neuropeptide-Like Protein)
- wwp-1 (E3 ubiquitin-protein ligase wwp-1)
- lys-7 (Lysozyme-like protein 7)
- ins-1 (Insulin-like peptide INSL5)
- nsy-1 (Mitogen-activated protein kinase kinase kinase nsy-1;mitogen-activated protein kinase kinase kinase)
- rle-1 (Regulation of longevity by E3 ubiquitin-protein ligase)
